Set: 14750170-Table1
Species: Homo sapiens
Database: Harmonizome dataset GeneSigDB Published Gene Signatures
Study: PMID:14750170
Link: http://genesigdb.org/genesigdb/signaturedetail.jsp?signatureId=14750170-Table1
Set type: PubMedID
Association: gene-PubMedID associations by PubMedID of publication reporting gene signature
Measurement: association by data aggregation

Genes (29):
- ACTB (actin beta)
- ALPL (alkaline phosphatase, biomineralization associated)
- ANK3 (ankyrin 3)
- CDH1 (cadherin 1)
- CDKN1A (cyclin dependent kinase inhibitor 1A)
- COL4A1 (collagen type IV alpha 1 chain)
- COL4A2 (collagen type IV alpha 2 chain)
- CTNNB1 (catenin beta 1)
- EMP1 (epithelial membrane protein 1)
- FOXA2 (forkhead box A2)
- GJA1 (gap junction protein alpha 1)
- HES1 (hes family bHLH transcription factor 1)
- IHH (Indian hedgehog signaling molecule)
- ITGA6 (integrin subunit alpha 6)
- ITGB1 (integrin subunit beta 1)
- ITGB4 (integrin subunit beta 4)
- JUP (junction plakoglobin)
- KLF4 (KLF transcription factor 4)
- KRT18 (keratin 18)
- KRT19 (keratin 19)
- KRT8 (keratin 8)
- LAMA1 (laminin subunit alpha 1)
- LAMB1 (laminin subunit beta 1)
- LAMB3 (laminin subunit beta 3)
- LAMC2 (laminin subunit gamma 2)
- SNORA62 (small nucleolar RNA, H/ACA box 62)
- SPTBN1 (spectrin beta, non-erythrocytic 1)
- TCF7L2 (transcription factor 7 like 2)
- TPM1 (tropomyosin 1)
